Transcription factor: LEUTX (leucine twenty homeobox)
Species: Homo sapiens
Database: ChEA3 tissue library, innate immunity
Content: genes co-expressed with the factor in samples of this tissue

Co-expressed genes (300):
CLDN25 VN1R85P SPATS1 IGKV2D-23 SPRR2D TIMM8AP1 U82695.9 OFD1P2Y RP11-439A17.5 RP11-654E17.2 AC093850.1 PAGE2 OR8F1P LL22NC03-23C6.15 MTND4LP16 RP11-666A1.7 RP11-993B23.1 OR2AS2P RP1-197O17.3 RP11-944L7.6 RP13-177J6.4 RP11-359P18.5 RP11-42L13.2 RP11-467L19.6 MTCO1P52
RP13-34L8.7 ABC12-47043100G14.2 AC005042.1 AC005176.1 AC006499.9 AC007322.5 AC008622.1 AC008641.1 AC009121.1 AC009947.5 AC010086.5 AC010141.8 AC010518.2 AC011380.1 AC012363.1 AC015818.6 AC016734.1 AC017019.1 AC018902.1 AC022210.1 AC026449.1 AC055866.1 AC069499.1 AC073130.2 AC087499.8
AC091304.1 AC098784.1 AC104581.1 AC105009.1 AC126407.1 AC137675.1 AL049872.1 AL135842.1 AL138751.1 AL158839.1 AL356135.1 AP001506.1 AP001888.1 BPY2DP BRK1P2 BTG4P1 CDY11P CDY19P CDY8P CH17-184J24.2 CH17-184J24.3 CH17-184J24.4 CH17-184J24.5 CH17-220P3.1 CH17-220P3.2
CH17-220P3.3 COX6B1P7 CR759815.1 CR847794.1 CT476828.1 CT476828.10 CT476828.12 CT476828.13 CT476828.14 CT476828.15 CT476828.16 CT476828.17 CT476828.18 CT476828.19 CT476828.2 CT476828.23 CT476828.24 CT476828.25 CT476828.3 CT476828.4 CT476828.6 CT476828.7 CT476828.8 CT476828.9 CTD-2026D23.1
CTD-2031P19.4 CYP3A137P CYP4A43P DUX4L1 DUX4L2 DUX4L3 DUX4L5 DUX4L6 FAM197Y1P FCF1P9 GPM6BP1 GPM6BP2 GPM6BP3 GU182339.6 GU182343.5 GU182353.5 GU182354.3 GU182354.5 GU182355.5 GU182358.3 HSFY6P HSFY7P HSFY8P IGHD1-1 IGHD1-14
IGHD1-20 IGHD1-26 IGHD1-7 IGHD1OR15-1A IGHD1OR15-1B IGHD2-21 IGHD3OR15-3A IGHD3OR15-3B IGHD4-11 IGHD4-17 IGHD4-23 IGHD4-4 IGHD4OR15-4A IGHD4OR15-4B IGHD5-12 IGHD5-18 IGHD5-24 IGHD5-5 IGHD5OR15-5A IGHD5OR15-5B IGHD6-13 IGHD6-19 IGHD6-25 IGHD6-6 IGHD7-27
IGHV1OR16-2 IGHVII-15-1 IGHVII-40-1 IGHVII-53-1 IGHVII-67-1 IGHVIII-22-2 IGHVIII-25-1 IGHVIII-26-1 IGHVIII-5-1 IGKV2-36 KRTAP19-11P KRTAP5-14P KRTAP9-10P KRTAP9-11P LA16C-60G3.5 MICG MTCO1P35 MTND1P12 NMTRS-TGA3-1 OR2U2P OR8I4P PLA2G12AP2 PRAMEF28P RAB9AP5 RP1-138A5.2
RP1-232L24.5 RP1-37N7.7 RP1-52J10.9 RP1-60G11.1 RP1-66C13.2 RP1-85D24.4 RP1-91N13.1 RP11-1236K1.11 RP11-139F9.1 RP11-1437A8.7 RP11-143N13.3 RP11-144A16.5 RP11-145M9.2 RP11-147B8.3 RP11-157B13.10 RP11-167H9.1 RP11-175M2.1 RP11-17E15.1 RP11-1J4.1 RP11-23E10.5 RP11-23E10.7 RP11-244B22.7 RP11-248E9.1 RP11-248E9.4 RP11-279O22.1
RP11-284H12.1 RP11-289I10.3 RP11-295P22.3 RP11-303G3.10 RP11-309H21.4 RP11-324E6.8 RP11-32B5.4 RP11-356K22.1 RP11-370P15.1 RP11-373F14.1 RP11-386D6.3 RP11-390C19.1 RP11-395E19.5 RP11-432M8.4 RP11-441G8.1 RP11-453N3.7 RP11-467N20.11 RP11-467N20.6 RP11-467N20.8 RP11-468N14.3 RP11-468N14.8 RP11-483E23.12 RP11-529J17.5 RP11-536C10.17 RP11-536C10.22
RP11-536P16.11 RP11-536P16.3 RP11-539E17.3 RP11-552E4.4 RP11-552J9.13 RP11-564H18.1 RP11-573C10.1 RP11-575N15.1 RP11-586K12.5 RP11-586K12.7 RP11-686N4.1 RP11-726G23.6 RP11-762J3.1 RP11-790L1.3 RP11-89M20.1 RP13-177J6.1 RP13-177J6.2 RP3-433G13.1 RP4-608O15.3 RP4-655C5.7 RP4-813F11.3 RP5-1174J21.1 RP5-905H7.6 RP6-14C6.3 RP6-166C19.16
RP6-166C19.17 RP6-166C19.18 RP6-166C19.20 RP6-166C19.23 RPL37P21 RPL41P1 RPL41P5 RPS28P8 RPS29P28 ELOCP10 ELOCP15 ELOCP34 ELOCP4 ELOCP8 TEX28P1 TEX28P2 TRBD1 TRBV8-1 TRDD1 TRDD2 TRDD3 TRIM60P10Y TRIM60P8Y TSPY16P TSPY18P
TSPY19P TSPY21P TSPY24P TSPY7P USP9YP18 USP9YP22 USP9YP24 USP9YP5 USP9YP8 WI2-1043J20.1 YWHAEP2 ZNF736P2Y ZNF736P4Y ZNF736P5Y AL137164.1 CTC-457E21.7 RP11-192I24.1 RP11-443C10.3 RP11-90P16.2 RP4-730D4.1 RP6-29D12.2 ZYXP1 AC004386.3 RP11-31A23.1 RP11-421H10.2
